Gene list: OSC-19
Species: Homo sapiens
Database: Harmonizome dataset COSMIC Cell Line Gene Mutation Profiles
Description: cell line derived from -666 (Catalogue of Somatic Mutations In Cancer)
Set type: cell line
Association: gene-cell line associations by mutation of gene in cell line
Measurement: gene mutation by data aggregation

Genes (593):
AACS AAK1 ABCA1 ABL2 ACACA ACAN ACOT12 ACSM1 ACSM5 ACSS3 ACTG2 ACTL9 ADAMTS12 ADAMTS13 ADAMTS2 ADAMTSL1 ADCY1 ADGRL1 ADGRL3 ADGRV1 AGAP7P AGL AGTPBP1 AHNAK2 AIFM3
AKTIP ALB ALKBH4 ALPK1 ALPP ANGEL2 ANGPTL5 ANKHD1 ANKHD1-EIF4EBP3 ANKK1 ANKRD12 ANKRD18A ANKRD26 ANKRD35 ANKRD55 ANP32CP APAF1 APOB APP ARFGEF2 ARHGAP42 ARHGEF16 ASTL ASTN1 ASXL3
ATIC ATM ATP13A3 ATP5PB AXIN1 BAHCC1 BANK1 BANP BBS2 BCCIP BCL9 BMP2KL BNIPL BRD1 BSND BTG3 C5AR2 C8G CACNA1C CACNA1G CACNA1H CADM1 CALCB CASP12 CATSPER4
CBFA2T3 CC2D1A CCDC160 CCDC163 CCN1 CCNF CCNK CCNL2 CD40 CDC42SE1 CDH13 CDH16 CDH24 CDH26 CDK11B CELA2A CEP170 CFAP70 CFHR1 CHCHD5 CHD1 CHL1 CHRM3 CHTF18 CLCA4
CLEC11A CLEC12B CNPY3 COASY COL6A3 COL6A6 COLGALT2 COPB2 CPAP CPNE2 CRAMP1 CRMP1 CSN1S1 CTBP2 CTNNA1 CTSW CUBN CXCR2 CYFIP2 CYP2A13 CYP2F1 CYP2R1 DAW1 DCUN1D1 DDX42
DDX46 DENND4A DFFA DGUOK DHRS12 DHX16 DIXDC1 DMGDH DMKN DMXL1 DMXL2 DNA2 DNAH14 DNAH17 DNAH6 DNAH7 DOCK10 DPEP3 DPF3 DPP6 DQX1 DRC2 DST DUOX1 DVL2
DYNC2LI1 ECT2L EDA2R EFL1 EHD3 ELAPOR2 ELN ELOA2 ENC1 ENDOU ENPP6 EPHB4 EPS15 EPS8L3 ERBB2 ESRRA EXTL1 EYS FAAH FABP1 FAM135B FAM178B FAM180A FAM234B FASTKD5
FAT1 FBXO6 FCGBP FEN1 FETUB FEV FGD5 FGF13 FLG FLG2 FLII FOXI1 FRAT2 FRG2C FSHR FZD9 GABRA5 GALNT13 GAS2L3 GGT5 GIGYF2 GJB5 GLI3 GMEB2 GNB3
GON4L GP1BA GPBAR1 GREB1 GRIN2A GRIN2C GRK3 GRK7 GRM5 GTF3C1 GTPBP3 H19 H2AC16 H2AC17 HCLS1 HECW2 HELZ2 HERC2 HIVEP2 HMCN1 HMX2 HNF1A HNF1B HOXA1 HPR
HRC HSD17B2 IDO2 IDUA IFNGR1 IMMT INPP5J INTU IQCN IQGAP1 IRS4 ITFG2 ITM2C JMJD1C JPH1 KALRN KCNK4 KDM1A KDM3B KHDC4 KIAA1614 KIF19 KIF5C KNL1 KNTC1
KRT5 KRTAP10-6 KTN1 L3MBTL3 L3MBTL4 LAMA1 LAMB1 LARP4 LCORL LDHD LGALS9 LGR4 LOXL2 LRP11 LRP1B LRP4 LRP6 LRRC18 LRRC37A2 LTBP2 LY9 MAP3K15 MEGF8 METTL3 MFSD6L
MICAL2 MICALL1 MIIP MMADHC MMP8 MOV10L1 MPHOSPH10 MPRIP MS4A5 MT1H MTDH MTMR7 MUC12 MUC17 MVK MYC MYCL MYH1 MYH2 MYH4 MYPN NAV2 NAXD NBPF4 NBPF9
NCAPH NCF2 NCKAP1L NCOA2 NCOR1 NEDD4L NEK3 NELL1 NF1 NFKBIZ NHERF1 NKRF NLRP2 NLRP7 NOS2 NOTCH2 NOX4 NPL NPR2 NRAP NUDT7 NUPR1 NXPH2 OLFM4 OR10Q1
OR10T2 OR13C2 OR1A2 OR2AG1 OR2AJ1 OR2T2 OR2T3 OR5T3 OR8J1 ORC1 OSBPL9 P3H3 P4HB PACRG PADI3 PAF1 PAPPA2 PARP12 PCBP4 PCDH1 PCDH15 PCDHB13 PCDHB15 PCDHGB6 PCGF1
PCLO PCSK6 PDCD4 PDE1B PDE1C PDE4DIP PDLIM2 PELI3 PEX19 PGAP1 PHACTR3 PHC3 PHF12 PHOX2B PHYHIPL PIGM PIK3C3 PIK3CD PKD1L1 PLA2G2E PLEC PLXNA2 POLG POLN POMGNT1
POTEC POTEE POU5F2 PPCS PPFIA2 PPP1R13B PPP3CC PPP4R1 PRAMEF2 PRKD3 PRKDC PRPF40B PRR12 PSMD1 PSTPIP2 PTPN12 PTPN7 PTPRD PTPRG PTPRO PTPRS PTPRZ1 PUM1 PURG PWP2
PXK QSER1 RAF1 RAI1 RAPGEF2 RAPGEF5 RASGRP1 RASSF5 RBM26 RBM39 RBM4 RC3H1 RCHY1 RELN RETSAT RGS12 RGS8 RHPN2 RIMS2 RIOK2 RIPOR3 RNF149 RNF213 RNF43 RP1
RP1L1 RPL37A RUFY3 SACS SALL2 SAP130 SCAF4 SDC3 SEC13 SEL1L SEMA3E SEMA4D SEPTIN7 SERPINA9 SEZ6L SFMBT2 SH2D7 SH3RF3 SH3TC1 SHANK1 SHANK3 SHROOM1 SIDT2 SIGLEC11 SIGLEC12
SIKE1 SLC22A13 SLC23A2 SLC25A31 SLC26A4 SLC2A6 SLC37A3 SLC38A4 SLC47A1 SLC6A12 SLCO4C1 SMG1 SNED1 SNX27 SNX30 SPHKAP SPRED2 SPTA1 SPTBN5 SRCAP SRSF2 SRSF7 SSC5D SSX6P STAB1
STARD9 STXBP2 SUGP1 SVEP1 SYNE2 SYNRG SZT2 TAF4B TASOR TATDN2 TBCD TCTN1 TDRD5 TENM2 TENT5C TFB2M TG TGFBI THSD1 TMED2 TMEM132A TMEM14EP TMEM52 TNFRSF1A TONSL
TP53 TP73 TPCN2 TPSAB1 TRAF3IP2 TRIM51 TRIM58 TRIOBP TRNAU1AP TRPM2 TRPM6 TRPM7 TRPM8 TRPV5 TRRAP TSHZ2 TSR1 TTBK2 TTLL9 TTN TXNRD3 U2AF2 UACA UBAP2L UBE3B
UBR1 UBXN6 UGT2A3 UMODL1 UNC5CL UQCRQ USH2A USO1 USP13 USP24 USP42 UTP3 UTRN UTS2B VPS18 VWDE VWF WBP11 WDFY4 WDR64 WDR7 WDR70 WDR87 XKR9 XPO4
XPO7 XRN1 ZBTB24 ZBTB40 ZC3HAV1 ZDBF2 ZDHHC11 ZFHX2 ZFHX3 ZFHX4 ZFP30 ZFP91 ZFP91-CNTF ZFR2 ZNF135 ZNF143 ZNF16 ZNF175 ZNF273 ZNF300 ZNF304 ZNF398 ZNF423 ZNF440 ZNF462
ZNF496 ZNF532 ZNF536 ZNF609 ZNF618 ZNF646 ZNF681 ZNF730 ZNF84 ZNF844 ZNF845 ZNF850 ZNF98 ZNF99 ZP2 ZPBP ZSWIM4 ZYX
